# CTNNB1

Organism: Homo sapiens
Source: miEAA, TransmiR Transcription factors precursor

microRNAs (78):
hsa-mir-371a, hsa-mir-302b, hsa-mir-4755, hsa-mir-204, hsa-mir-6789, hsa-mir-7107, hsa-mir-8082, hsa-mir-34a, hsa-mir-30a, hsa-mir-548f-2, hsa-mir-1243, hsa-mir-5584, hsa-mir-3164, hsa-mir-3119-2, hsa-mir-1262, hsa-mir-6827, hsa-mir-4460, hsa-mir-146a, hsa-mir-193a, hsa-mir-124-3, hsa-mir-9-3, hsa-mir-203a, hsa-mir-181c, hsa-mir-3648-2, hsa-mir-3915,
hsa-mir-99a, hsa-mir-6775, hsa-mir-4744, hsa-mir-629, hsa-let-7c, hsa-mir-125b-2, hsa-mir-4799, hsa-mir-1252, hsa-mir-550a-1, hsa-mir-211, hsa-mir-4435-2, hsa-mir-7704, hsa-mir-367, hsa-mir-3680-2, hsa-mir-5186, hsa-mir-4485, hsa-mir-205, hsa-mir-12136, hsa-mir-150, hsa-mir-302c, hsa-mir-372, hsa-mir-96, hsa-mir-4708, hsa-mir-606, hsa-mir-3612,
hsa-mir-6870, hsa-mir-302d, hsa-mir-4729, hsa-mir-302a, hsa-mir-1203, hsa-mir-135b, hsa-mir-124-1, hsa-mir-30e, hsa-mir-1227, hsa-mir-4734, hsa-mir-181d, hsa-mir-7150, hsa-mir-124-2, hsa-mir-6073, hsa-mir-4683, hsa-mir-6772, hsa-mir-182, hsa-mir-4726, hsa-mir-3529, hsa-mir-663a, hsa-mir-1251, hsa-mir-770, hsa-mir-373, hsa-mir-183, hsa-mir-9718,
hsa-mir-4500, hsa-mir-4312, hsa-mir-10396a
